GO term: protein transmembrane transport
Species: Rattus norvegicus
Database: Gene Ontology annotations
Description: The process in which a protein is transported across a membrane.
Identifier: GO:0071806
Synonyms: protein membrane transport
Parent terms: is a protein transport; is a transmembrane transport
Child terms with annotated genes: intracellular protein transmembrane transport (59)
Aspect: biological process
Evidence codes: IEA electronic annotation; ISO sequence orthology

Genes annotated directly (3):
- Prf1 (perforin 1): involved in, ISO
- Abca1 (ATP binding cassette subfamily A member 1): involved in, IEA; ISO
- Hpse (heparanase): involved in, ISO

Genes annotated directly: involved in, IEA (8):
Bloc1s3 ENSRNOG00000064831 Sec61g Sec61gl2 Sec61gl4 Sec61gl5 Timm22 Tmed10

Genes annotated directly: acts upstream of or within, ISO (7):
- Trip11 (thyroid hormone receptor interactor 11)
- Dtnbp1 (dystrobrevin binding protein 1)
- Exoc4 (exocyst complex component 4)
- Myo5b (myosin Vb)
- Ift20 (intraflagellar transport 20)
- Exoc7 (exocyst complex component 7)
- Rab11a (RAB11a, member RAS oncogene family)

Further genes annotated to more specific terms (56):
- Tram1l1 (translocation associated membrane protein 1-like 1)
- Srp14l1 (signal recognition particle 14 like 1)
- Hspa8 (heat shock protein family A (Hsp70) member 8)
- Tram1 (translocation associated membrane protein 1)
- Hsp90aa1 (heat shock protein 90 alpha family class A member 1)
- Trim37 (tripartite motif-containing 37)
- Sec61b (SEC61 translocon subunit beta)
- Tomm34 (translocase of outer mitochondrial membrane 34)
- Hspa4 (heat shock protein family A (Hsp70) member 4)
- Sec61a1 (SEC61 translocon subunit alpha 1)
- Pex12 (peroxisomal biogenesis factor 12)
- Samm50 (SAMM50 sorting and assembly machinery component)
- Grpel1 (GrpE-like 1, mitochondrial)
- Pex14 (peroxisomal biogenesis factor 14)
- Pex39 (peroxisomal biogenesis factor 39)
- Srp54a (signal recognition particle 54A)
- Pex13 (peroxisomal biogenesis factor 13)
- Bcr (BCR activator of RhoGEF and GTPase)
- Hspa5 (heat shock protein family A (Hsp70) member 5)
- Rtn2 (reticulon 2)
- Sec63 (SEC63 protein translocation regulator)
- Srp14 (signal recognition particle 14)
- Timm50 (translocase of inner mitochondrial membrane 50)
- Timm23 (translocase of inner mitochondrial membrane 23)
- Zfand2b (zinc finger AN1-type containing 2B)
- Usp9x (ubiquitin specific peptidase 9, X-linked)
- Sec61a2 (SEC61 translocon subunit alpha 2)
- Timm17a (translocase of inner mitochondrial membrane 17A)
- Tomm40 (translocase of outer mitochondrial membrane 40)
- Tram2 (translocation associated membrane protein 2)
- Pex26 (peroxisomal biogenesis factor 26)
- Pex5l (peroxisomal biogenesis factor 5-like)
- C2cd5 (C2 calcium-dependent domain containing 5)
- Tomm7 (translocase of outer mitochondrial membrane 7)
- Sec62 (SEC62 preprotein translocation factor)
- Tomm20 (translocase of outer mitochondrial membrane 20)
- Lonp2 (lon peptidase 2, peroxisomal)
- Pex7 (peroxisomal biogenesis factor 7)
- Pam16 (presequence translocase associated motor 16)
- Tomm70 (translocase of outer mitochondrial membrane 70)
- Pex2 (peroxisomal biogenesis factor 2)
- Pex5 (peroxisomal biogenesis factor 5)
- Glp1r (glucagon-like peptide 1 receptor)
- Timm21 (translocase of inner mitochondrial membrane 21)
- Romo1 (reactive oxygen species modulator 1)
- Pex6 (peroxisomal biogenesis factor 6)
- Timm17b (translocase of inner mitochondrial membrane 17b)
- Timm44 (translocase of inner mitochondrial membrane 44)
- Tomm22 (translocase of outer mitochondrial membrane 22)
- Tomm20l (translocase of outer mitochondrial membrane 20 like)
- Pex10 (peroxisomal biogenesis factor 10)
- Tomm40l (translocase of outer mitochondrial membrane 40 like)
- Grpel2 (GrpE-like 2, mitochondrial)
- Pex1 (peroxisomal biogenesis factor 1)
- Dnlz (DNL-type zinc finger)
- Pex16 (peroxisomal biogenesis factor 16)
